# prostaglandin H2 endoperoxidase reductase activity

Organism: Mus musculus
Source: Gene Ontology annotations
Aspect: molecular function
Evidence codes: EXP inferred from experiment; IDA direct assay; IEA electronic annotation; ISO sequence orthology

Catalysis of the reaction: prostaglandin F2alpha + NADP+ = prostaglandin H2 + NADPH + H+.

Genes annotated directly (3):
- Akr1b1 (aldo-keto reductase family 1 member B): enables, EXP PMID:19010934; IEA; ISO
- Prxl2b (peroxiredoxin like 2B): enables, IDA (part of cyclooxygenase pathway; occurs in cytosol) PMID:18006499
- Akr1b7 (aldo-keto reductase family 1, member B7): enables, EXP PMID:19010934; IEA

Genes annotated directly: enables, ISO (9):
- Akr1c19 (aldo-keto reductase family 1, member C19)
- Akr1cl (aldo-keto reductase family 1, member C-like)
- Akr1c20 (aldo-keto reductase family 1, member C20)
- Akr1c14 (aldo-keto reductase family 1, member C14)
- Akr1c6 (aldo-keto reductase family 1, member C6)
- Akr1c12 (aldo-keto reductase family 1, member C12)
- Akr1c21 (aldo-keto reductase family 1, member C21)
- Akr1c18 (aldo-keto reductase family 1, member C18)
- Akr1c13 (aldo-keto reductase family 1, member C13)

Identifier: GO:0036130
Synonyms: PGH2 9,11-endoperoxidase; PGH2 9-,11-endoperoxide reductase
Parent terms: is a oxidoreductase activity, acting on the CH-OH group of donors, NAD or NADP as acceptor
